GO term: chemokine receptor transport out of membrane raft
Species: Sus scrofa
Database: Gene Ontology annotations
Description: The directed movement of a chemokine receptor out of a membrane raft.
Identifier: GO:0032600
Synonyms: chemokine receptor translocation out of membrane raft; chemokine receptor transport out of lipid raft
Parent terms: is a protein transport out of membrane raft; is a chemokine receptor transport within lipid bilayer
Aspect: biological process
Evidence codes: IEA electronic annotation

Genes annotated directly (1):
- CD24: involved in, IEA
